Cell type: LGR5+ stem cell, Small intestine
Species: Homo sapiens
Database: CellMarker 2.0
Cell Ontology: CL:0000034
Papers: Tracing the temporal-spatial transcriptome landscapes of the human fetal digestive tract using single-cell RNA-sequencing. Nature cell biology 2018 (PMID 29802404)
Tissue: Small intestine
Condition: normal

Marker genes (4):
- CLDN18 (claudin 18): single-cell sequencing (PMID 29802404)
- EPYC (epiphycan): single-cell sequencing (PMID 29802404)
- FBLN2 (fibulin 2): single-cell sequencing (PMID 29802404)
- TANC1 (tetratricopeptide repeat, ankyrin repeat and coiled-coil containing 1): single-cell sequencing (PMID 29802404)
